Organism: Homo sapiens
Source: CellMarker 2.0
Tissue: Undefined
Condition: Basal cell carcinoma

Marker genes (2):
- MLANA (melan-A): experiment (PMID 31359002, 33868792)
- PMEL (premelanosome protein): experiment (PMID 31359002, 33868792)

Cell type: Melanocyte, Undefined, Basal cell carcinoma
Cell Ontology: CL:0000148
Papers: Clonal replacement of tumor-specific T cells following PD-1 blockade. Nature medicine 2019 (PMID 31359002) | Investigating Mechanisms of Response or Resistance to Immune Checkpoint Inhibitors by Analyzing Cell-Cell Communications in Tumors Before and After Programmed Cell Death-1 (PD-1) Targeted Therapy: An Integrative Analysis Using Single-cell RNA and Bulk-RNA Sequencing Data. Oncoimmunology 2021 (PMID 33868792)
